CBX3
Homo sapiens, Enrichr library Transcription Factor PPIs

Set type: proteins that physically interact with the named protein or belong to its complex

Genes (114):
- TRIM39 (tripartite motif containing 39)
- PRKDC (protein kinase, DNA-activated, catalytic subunit)
- LBR (lamin B receptor)
- ADNP2 (ADNP homeobox 2)
- POGZ (pogo transposable element derived with ZNF domain)
- IDH1 (isocitrate dehydrogenase (NADP(+)) 1)
- XRCC6 (X-ray repair cross complementing 6)
- L3MBTL2 (L3MBTL histone methyl-lysine binding protein 2)
- CHD4 (chromodomain helicase DNA binding protein 4)
- PAX3 (paired box 3)
- TRIM66 (tripartite motif containing 66)
- FN1 (fibronectin 1)
- H1-4 (H1.4 linker histone, cluster member)
- CHAMP1 (chromosome alignment maintaining phosphoprotein 1)
- CHD3 (chromodomain helicase DNA binding protein 3)
- POLR2A (RNA polymerase II subunit A)
- VEZF1 (vascular endothelial zinc finger 1)
- MACROH2A1 (macroH2A.1 histone)
- PTMS (parathymosin)
- UBC (ubiquitin C)
- PCGF6 (polycomb group ring finger 6)
- OXCT1 (3-oxoacid CoA-transferase 1)
- L3MBTL1 (L3MBTL histone methyl-lysine binding protein 1)
- ZNF552 (zinc finger protein 552)
- CHD5 (chromodomain helicase DNA binding protein 5)
- ZNF280D (zinc finger protein 280D)
- POTEE (POTE ankyrin domain family member E)
- THOP1 (thimet oligopeptidase 1)
- KDM2B (lysine demethylase 2B)
- CENPA (centromere protein A)
- SMARCA4 (SWI/SNF related BAF chromatin remodeling complex subunit ATPase 4)
- MIS12 (MIS12 kinetochore complex component)
- RNF2 (ring finger protein 2)
- RING1 (ring finger protein 1)
- BAHD1 (bromo adjacent homology domain containing 1)
- BANF1 (barrier to autointegration nuclear assembly factor 1)
- TRIM24 (tripartite motif containing 24)
- MDC1 (mediator of DNA damage checkpoint 1)
- DCK (deoxycytidine kinase)
- KLF11 (KLF transcription factor 11)
- PRKACA (protein kinase cAMP-activated catalytic subunit alpha)
- TRIM28 (tripartite motif containing 28)
- HSPE1 (heat shock protein family E (Hsp10) member 1)
- RYBP (RING1 and YY1 binding protein)
- ELAVL1 (ELAV like RNA binding protein 1)
- CSNK2A2 (casein kinase 2 alpha 2)
- SIRT7 (sirtuin 7)
- KDM5C (lysine demethylase 5C)
- ADNP (activity dependent neuroprotector homeobox)
- MECP2 (methyl-CpG binding protein 2)
- H3C12 (H3 clustered histone 12)
- CBX1 (chromobox 1)
- MGA (MAX dimerization protein MGA)
- MAD2L2 (mitotic arrest deficient 2 like 2)
- KPNA4 (karyopherin subunit alpha 4)
- CHAF1A (chromatin assembly factor 1 subunit A)
- CACNB4 (calcium voltage-gated channel auxiliary subunit beta 4)
- BAP1 (BRCA1 associated deubiquitinase 1)
- DSN1 (DSN1 component of MIS12 kinetochore complex)
- SUMO2 (small ubiquitin like modifier 2)
- PIM1 (Pim-1 proto-oncogene, serine/threonine kinase)
- H3-4 (H3.4 histone, cluster member)
- PRKACB (protein kinase cAMP-activated catalytic subunit beta)
- WDR1 (WD repeat domain 1)
- PCLAF (PCNA clamp associated factor)
- E2F6 (E2F transcription factor 6)
- H4C6 (H4 clustered histone 6)
- ASXL1 (ASXL transcriptional regulator 1)
- CHD1L (chromodomain helicase DNA binding protein 1 like)
- SMARCAD1 (SNF2 related chromatin remodeling ATPase with DExD box 1)
- MKI67 (marker of proliferation Ki-67)
- ATE1 (arginyltransferase 1)
- TP53BP1 (tumor protein p53 binding protein 1)
- NSL1 (NSL1 component of MIS12 kinetochore complex)
- ZNF16 (zinc finger protein 16)
- TALDO1 (transaldolase 1)
- RELB (RELB proto-oncogene, NF-kB subunit)
- RUNX1 (RUNX family transcription factor 1)
- EHMT2 (euchromatic histone lysine methyltransferase 2)
- TAF4 (TATA-box binding protein associated factor 4)
- ATXN7L2 (ataxin 7 like 2)
- DNMT3B (DNA methyltransferase 3 beta)
- ZNF496 (zinc finger protein 496)
- ZNF283 (zinc finger protein 283)
- SP100 (SP100 nuclear body protein)
- ARL5A (ARF like GTPase 5A)
- ZNF10 (zinc finger protein 10)
- LRIF1 (ligand dependent nuclear receptor interacting factor 1)
- H3C1 (H3 clustered histone 1)
- H3C4 (H3 clustered histone 4)
- ZNF670 (zinc finger protein 670)
- YWHAE (tyrosine 3-monooxygenase/tryptophan 5-monooxygenase activation protein epsilon)
- HDGF (heparin binding growth factor)
- ADSS2 (adenylosuccinate synthase 2)
- NIPBL (NIPBL cohesin loading factor)
- CNOT12 (CCR4-NOT transcription complex subunit 12)
- H2AC7 (H2A clustered histone 7)
- LMNA (lamin A/C)
- H4C15 (H4 clustered histone 15)
- NSD3 (nuclear receptor binding SET domain protein 3)
- H4C1 (H4 clustered histone 1)
- SMG6 (SMG6 nonsense mediated mRNA decay factor)
- H3-3A (H3.3 histone A)
- H2AB1 (H2A.B variant histone 1)
- CBX5 (chromobox 5)
- VHL (von Hippel-Lindau tumor suppressor)
- CUL1 (cullin 1)
- ZNF460 (zinc finger protein 460)
- HNF1A (HNF1 homeobox A)
- TRIM33 (tripartite motif containing 33)
- SRRM1 (serine and arginine repetitive matrix 1)
- YAF2 (YY1 associated factor 2)
- ZNF8 (zinc finger protein 8)
- VCAM1 (vascular cell adhesion molecule 1)
